Adenoma
Homo sapiens, miEAA, MNDR precursor

microRNAs (531):
hsa-let-7a-1, hsa-let-7a-2, hsa-let-7a-3, hsa-let-7b, hsa-let-7c, hsa-let-7d, hsa-let-7e, hsa-let-7f-1, hsa-let-7f-2, hsa-let-7g, hsa-let-7i, hsa-mir-1-1, hsa-mir-1-2, hsa-mir-100, hsa-mir-101-1, hsa-mir-101-2, hsa-mir-103a-1, hsa-mir-103a-2, hsa-mir-103b-1, hsa-mir-103b-2, hsa-mir-105-1, hsa-mir-105-2, hsa-mir-106a, hsa-mir-106b, hsa-mir-10a,
hsa-mir-10b, hsa-mir-1179, hsa-mir-1180, hsa-mir-1183, hsa-mir-1184-1, hsa-mir-1202, hsa-mir-1207, hsa-mir-122, hsa-mir-1224, hsa-mir-1227, hsa-mir-1228, hsa-mir-1229, hsa-mir-1231, hsa-mir-1233-1, hsa-mir-1233-2, hsa-mir-1234, hsa-mir-1236, hsa-mir-124-1, hsa-mir-124-2, hsa-mir-124-3, hsa-mir-1245a, hsa-mir-1245b, hsa-mir-1247, hsa-mir-1249, hsa-mir-1256,
hsa-mir-1258, hsa-mir-125a, hsa-mir-125b-1, hsa-mir-125b-2, hsa-mir-126, hsa-mir-1260a, hsa-mir-1266, hsa-mir-127, hsa-mir-1271, hsa-mir-1273c, hsa-mir-128-1, hsa-mir-128-2, hsa-mir-1285-1, hsa-mir-1285-2, hsa-mir-1286, hsa-mir-1287, hsa-mir-129-1, hsa-mir-129-2, hsa-mir-1290, hsa-mir-1293, hsa-mir-1296, hsa-mir-1297, hsa-mir-1299, hsa-mir-1301, hsa-mir-1302-1,
hsa-mir-1302-2, hsa-mir-1302-3, hsa-mir-1302-4, hsa-mir-1302-5, hsa-mir-1302-6, hsa-mir-1302-7, hsa-mir-1302-8, hsa-mir-1303, hsa-mir-1305, hsa-mir-130a, hsa-mir-130b, hsa-mir-132, hsa-mir-1322, hsa-mir-133a-1, hsa-mir-133a-2, hsa-mir-133b, hsa-mir-134, hsa-mir-135a-1, hsa-mir-135a-2, hsa-mir-135b, hsa-mir-136, hsa-mir-138-1, hsa-mir-138-2, hsa-mir-139, hsa-mir-140,
hsa-mir-141, hsa-mir-142, hsa-mir-143, hsa-mir-144, hsa-mir-145, hsa-mir-1469, hsa-mir-146a, hsa-mir-146b, hsa-mir-1471, hsa-mir-147a, hsa-mir-147b, hsa-mir-148a, hsa-mir-148b, hsa-mir-149, hsa-mir-150, hsa-mir-151a, hsa-mir-151b, hsa-mir-152, hsa-mir-153-1, hsa-mir-153-2, hsa-mir-154, hsa-mir-155, hsa-mir-15a, hsa-mir-15b, hsa-mir-16-1,
hsa-mir-16-2, hsa-mir-17, hsa-mir-181a-1, hsa-mir-181a-2, hsa-mir-181b-1, hsa-mir-181b-2, hsa-mir-181c, hsa-mir-181d, hsa-mir-182, hsa-mir-1827, hsa-mir-183, hsa-mir-185, hsa-mir-186, hsa-mir-187, hsa-mir-188, hsa-mir-18a, hsa-mir-18b, hsa-mir-1909, hsa-mir-190a, hsa-mir-191, hsa-mir-1915, hsa-mir-192, hsa-mir-193a, hsa-mir-193b, hsa-mir-194-1,
hsa-mir-194-2, hsa-mir-195, hsa-mir-196a-1, hsa-mir-196a-2, hsa-mir-196b, hsa-mir-197, hsa-mir-1972-1, hsa-mir-198, hsa-mir-199a-1, hsa-mir-199a-2, hsa-mir-199b, hsa-mir-19a, hsa-mir-19b-1, hsa-mir-19b-2, hsa-mir-200a, hsa-mir-200b, hsa-mir-200c, hsa-mir-202, hsa-mir-203a, hsa-mir-204, hsa-mir-205, hsa-mir-208a, hsa-mir-208b, hsa-mir-20a, hsa-mir-20b,
hsa-mir-21, hsa-mir-210, hsa-mir-211, hsa-mir-2110, hsa-mir-212, hsa-mir-214, hsa-mir-215, hsa-mir-216a, hsa-mir-216b, hsa-mir-217, hsa-mir-218-1, hsa-mir-218-2, hsa-mir-22, hsa-mir-221, hsa-mir-222, hsa-mir-223, hsa-mir-224, hsa-mir-2355, hsa-mir-23a, hsa-mir-23b, hsa-mir-24-1, hsa-mir-24-2, hsa-mir-25, hsa-mir-26a-1, hsa-mir-26a-2,
hsa-mir-26b, hsa-mir-27a, hsa-mir-27b, hsa-mir-28, hsa-mir-2861, hsa-mir-296, hsa-mir-297, hsa-mir-298, hsa-mir-299, hsa-mir-29a, hsa-mir-29b-1, hsa-mir-29b-2, hsa-mir-29c, hsa-mir-300, hsa-mir-301a, hsa-mir-301b, hsa-mir-302a, hsa-mir-302b, hsa-mir-302c, hsa-mir-302d, hsa-mir-302f, hsa-mir-30a, hsa-mir-30b, hsa-mir-30c-1, hsa-mir-30c-2,
hsa-mir-30d, hsa-mir-30e, hsa-mir-31, hsa-mir-3130-1, hsa-mir-3130-2, hsa-mir-3148, hsa-mir-3151, hsa-mir-3179-1, hsa-mir-3179-2, hsa-mir-3179-3, hsa-mir-3186, hsa-mir-3196, hsa-mir-32, hsa-mir-320b-1, hsa-mir-320b-2, hsa-mir-320c-1, hsa-mir-320c-2, hsa-mir-320d-1, hsa-mir-320d-2, hsa-mir-320e, hsa-mir-323a, hsa-mir-323b, hsa-mir-324, hsa-mir-325, hsa-mir-328,
hsa-mir-329-1, hsa-mir-329-2, hsa-mir-330, hsa-mir-331, hsa-mir-335, hsa-mir-337, hsa-mir-338, hsa-mir-339, hsa-mir-33a, hsa-mir-33b, hsa-mir-340, hsa-mir-342, hsa-mir-345, hsa-mir-346, hsa-mir-34a, hsa-mir-34b, hsa-mir-34c, hsa-mir-361, hsa-mir-362, hsa-mir-363, hsa-mir-365a, hsa-mir-365b, hsa-mir-367, hsa-mir-369, hsa-mir-370,
hsa-mir-371a, hsa-mir-372, hsa-mir-373, hsa-mir-374a, hsa-mir-374b, hsa-mir-375, hsa-mir-376a-1, hsa-mir-376a-2, hsa-mir-376b, hsa-mir-376c, hsa-mir-377, hsa-mir-378a, hsa-mir-378b, hsa-mir-378c, hsa-mir-378d-1, hsa-mir-378d-2, hsa-mir-378e, hsa-mir-378f, hsa-mir-378g, hsa-mir-378h, hsa-mir-378i, hsa-mir-379, hsa-mir-381, hsa-mir-382, hsa-mir-383,
hsa-mir-384, hsa-mir-3940, hsa-mir-409, hsa-mir-410, hsa-mir-411, hsa-mir-421, hsa-mir-422a, hsa-mir-423, hsa-mir-424, hsa-mir-425, hsa-mir-4257, hsa-mir-429, hsa-mir-4306, hsa-mir-431, hsa-mir-432, hsa-mir-433, hsa-mir-448, hsa-mir-449b, hsa-mir-449c, hsa-mir-450a-1, hsa-mir-450a-2, hsa-mir-450b, hsa-mir-451a, hsa-mir-451b, hsa-mir-452,
hsa-mir-454, hsa-mir-455, hsa-mir-483, hsa-mir-485, hsa-mir-486-1, hsa-mir-487a, hsa-mir-487b, hsa-mir-488, hsa-mir-489, hsa-mir-490, hsa-mir-491, hsa-mir-492, hsa-mir-493, hsa-mir-494, hsa-mir-495, hsa-mir-497, hsa-mir-498, hsa-mir-499a, hsa-mir-499b, hsa-mir-500a, hsa-mir-500b, hsa-mir-501, hsa-mir-502, hsa-mir-503, hsa-mir-504,
hsa-mir-505, hsa-mir-506, hsa-mir-507, hsa-mir-508, hsa-mir-509-1, hsa-mir-509-2, hsa-mir-509-3, hsa-mir-510, hsa-mir-511, hsa-mir-512-1, hsa-mir-512-2, hsa-mir-513a-1, hsa-mir-513a-2, hsa-mir-513b, hsa-mir-513c, hsa-mir-514a-1, hsa-mir-514a-2, hsa-mir-514a-3, hsa-mir-515-1, hsa-mir-515-2, hsa-mir-516a-1, hsa-mir-516a-2, hsa-mir-516b-1, hsa-mir-516b-2, hsa-mir-517a,
hsa-mir-517c, hsa-mir-518a-1, hsa-mir-518a-2, hsa-mir-518b, hsa-mir-518c, hsa-mir-518e, hsa-mir-518f, hsa-mir-519a-1, hsa-mir-519a-2, hsa-mir-519b, hsa-mir-519c, hsa-mir-519d, hsa-mir-519e, hsa-mir-520a, hsa-mir-520b, hsa-mir-520c, hsa-mir-520d, hsa-mir-520e, hsa-mir-520f, hsa-mir-520g, hsa-mir-520h, hsa-mir-521-1, hsa-mir-521-2, hsa-mir-522, hsa-mir-523,
hsa-mir-524, hsa-mir-525, hsa-mir-526a-1, hsa-mir-526a-2, hsa-mir-526b, hsa-mir-527, hsa-mir-532, hsa-mir-539, hsa-mir-542, hsa-mir-544a, hsa-mir-544b, hsa-mir-545, hsa-mir-548a-1, hsa-mir-548a-2, hsa-mir-548a-3, hsa-mir-548b, hsa-mir-548c, hsa-mir-548d-1, hsa-mir-548d-2, hsa-mir-550a-1, hsa-mir-550a-2, hsa-mir-550a-3, hsa-mir-550b-1, hsa-mir-550b-2, hsa-mir-551a,
hsa-mir-552, hsa-mir-557, hsa-mir-561, hsa-mir-564, hsa-mir-567, hsa-mir-569, hsa-mir-570, hsa-mir-571, hsa-mir-572, hsa-mir-574, hsa-mir-575, hsa-mir-577, hsa-mir-582, hsa-mir-583, hsa-mir-584, hsa-mir-589, hsa-mir-590, hsa-mir-591, hsa-mir-592, hsa-mir-593, hsa-mir-595, hsa-mir-596, hsa-mir-598, hsa-mir-599, hsa-mir-600,
hsa-mir-601, hsa-mir-602, hsa-mir-603, hsa-mir-605, hsa-mir-608, hsa-mir-610, hsa-mir-611, hsa-mir-612, hsa-mir-614, hsa-mir-615, hsa-mir-616, hsa-mir-617, hsa-mir-619, hsa-mir-621, hsa-mir-622, hsa-mir-624, hsa-mir-625, hsa-mir-627, hsa-mir-628, hsa-mir-629, hsa-mir-630, hsa-mir-632, hsa-mir-636, hsa-mir-638, hsa-mir-640,
hsa-mir-642a, hsa-mir-642b, hsa-mir-647, hsa-mir-648, hsa-mir-650, hsa-mir-652, hsa-mir-654, hsa-mir-655, hsa-mir-657, hsa-mir-658, hsa-mir-659, hsa-mir-660, hsa-mir-661, hsa-mir-662, hsa-mir-663a, hsa-mir-664a, hsa-mir-668, hsa-mir-671, hsa-mir-675, hsa-mir-7-1, hsa-mir-7-2, hsa-mir-7-3, hsa-mir-708, hsa-mir-711, hsa-mir-718,
hsa-mir-744, hsa-mir-758, hsa-mir-760, hsa-mir-765, hsa-mir-766, hsa-mir-767, hsa-mir-769, hsa-mir-873, hsa-mir-874, hsa-mir-885, hsa-mir-9-1, hsa-mir-9-2, hsa-mir-9-3, hsa-mir-922, hsa-mir-92a-1, hsa-mir-92a-2, hsa-mir-92b, hsa-mir-93, hsa-mir-933, hsa-mir-935, hsa-mir-938, hsa-mir-941-1, hsa-mir-941-3, hsa-mir-941-4, hsa-mir-942,
hsa-mir-944, hsa-mir-95, hsa-mir-96, hsa-mir-98, hsa-mir-99a, hsa-mir-99b
